Organism: Homo sapiens
Source: Enrichr library Rare Diseases AutoRIF Gene Lists
Set type: genes associated with a disease
Resource: https://amp.pharm.mssm.edu/geneshot/

Genes (102):
- ABCC8 (ATP binding cassette subfamily C member 8)
- BAD (BCL2 associated agonist of cell death)
- BAX (BCL2 associated X, apoptosis regulator)
- BCL2 (BCL2 apoptosis regulator)
- BCL2L1 (BCL2 like 1)
- C3 (complement C3)
- CA2 (carbonic anhydrase 2)
- CASP3 (caspase 3)
- CCK (cholecystokinin)
- CD4 (CD4 molecule)
- CDK4 (cyclin dependent kinase 4)
- CDKN1B (cyclin dependent kinase inhibitor 1B)
- CGA (glycoprotein hormones, alpha polypeptide)
- CHGA (chromogranin A)
- CTLA4 (cytotoxic T-lymphocyte associated protein 4)
- DDIT3 (DNA damage inducible transcript 3)
- EBP (EBP cholestenol delta-isomerase)
- EGF (epidermal growth factor)
- F7 (coagulation factor VII)
- FAS (Fas cell surface death receptor)
- FFAR1 (free fatty acid receptor 1)
- FOS (Fos proto-oncogene, AP-1 transcription factor subunit)
- FOXA2 (forkhead box A2)
- FURIN (furin, paired basic amino acid cleaving enzyme)
- GAN (gigaxonin)
- GCK (glucokinase)
- GIP (gastric inhibitory polypeptide)
- GK (glycerol kinase)
- GLP1R (glucagon like peptide 1 receptor)
- GPI (glucose-6-phosphate isomerase)
- HBA1 (hemoglobin subunit alpha 1)
- HLA-DQB1 (major histocompatibility complex, class II, DQ beta 1)
- HLA-DRB1 (major histocompatibility complex, class II, DR beta 1)
- HNF1A (HNF1 homeobox A)
- HNF1B (HNF1 homeobox B)
- HNF4A (hepatocyte nuclear factor 4 alpha)
- IAPP (islet amyloid polypeptide)
- IGF1R (insulin like growth factor 1 receptor)
- IGF2 (insulin like growth factor 2)
- INS (insulin)
- INSM1 (INSM transcriptional repressor 1)
- IRS1 (insulin receptor substrate 1)
- IRS2 (insulin receptor substrate 2)
- KCNJ11 (potassium inwardly rectifying channel subfamily J member 11)
- KIT (KIT proto-oncogene, receptor tyrosine kinase)
- KY (kyphoscoliosis peptidase)
- LAT (linker for activation of T cells)
- MAF (MAF bZIP transcription factor)
- MAFA (MAF bZIP transcription factor A)
- MEN1 (menin 1)
- MKI67 (marker of proliferation Ki-67)
- MTOR (mechanistic target of rapamycin kinase)
- MYC (MYC proto-oncogene, bHLH transcription factor)
- NEUROD1 (neuronal differentiation 1)
- NFKBIA (NFKB inhibitor alpha)
- NGF (nerve growth factor)
- NKX6-1 (NK6 homeobox 1)
- NODAL (nodal growth differentiation factor)
- NOS2 (nitric oxide synthase 2)
- NPY (neuropeptide Y)
- PAX4 (paired box 4)
- PAX6 (paired box 6)
- PCNA (proliferating cell nuclear antigen)
- PDX1 (pancreatic and duodenal homeobox 1)
- PLA2G4A (phospholipase A2 group IVA)
- PLA2G6 (phospholipase A2 group VI)
- POMC (proopiomelanocortin)
- PRL (prolactin)
- PTGS2 (prostaglandin-endoperoxide synthase 2)
- PTH (parathyroid hormone)
- PTPRN (protein tyrosine phosphatase receptor type N)
- PTPRN2 (protein tyrosine phosphatase receptor type N2)
- REN (renin)
- RHO (rhodopsin)
- RYR1 (ryanodine receptor 1)
- RYR2 (ryanodine receptor 2)
- RYR3 (ryanodine receptor 3)
- SCG5 (secretogranin V)
- SLC2A1 (solute carrier family 2 member 1)
- SLC2A2 (solute carrier family 2 member 2)
- SLC30A8 (solute carrier family 30 member 8)
- SMS (spermine synthase)
- SOCS3 (suppressor of cytokine signaling 3)
- SP1 (Sp1 transcription factor)
- SRC (SRC proto-oncogene, non-receptor tyrosine kinase)
- SREBF1 (sterol regulatory element binding transcription factor 1)
- SST (somatostatin)
- SSTR1 (somatostatin receptor 1)
- SSTR2 (somatostatin receptor 2)
- SSTR5 (somatostatin receptor 5)
- STAT1 (signal transducer and activator of transcription 1)
- STAT3 (signal transducer and activator of transcription 3)
- TERT (telomerase reverse transcriptase)
- TG (thyroglobulin)
- TLR4 (toll like receptor 4)
- TNF (tumor necrosis factor)
- TRPM2 (transient receptor potential cation channel subfamily M member 2)
- TYR (tyrosinase)
- UCP2 (uncoupling protein 2)
- VHL (von Hippel-Lindau tumor suppressor)
- VIP (vasoactive intestinal peptide)
- YY1 (YY1 transcription factor)

Set: Insulinoma
